Organism: Homo sapiens
Source: miEAA, GO Annotations indirect mature

microRNAs (15):
- hsa-miR-329-3p
- hsa-miR-3074-3p
- hsa-miR-362-3p
- hsa-miR-190a-3p
- hsa-miR-8485
- hsa-miR-4494
- hsa-miR-3941
- hsa-miR-499b-5p
- hsa-miR-4789-5p
- hsa-miR-5011-5p
- hsa-miR-603
- hsa-miR-2115-3p
- hsa-miR-4789-3p
- hsa-miR-1277-5p
- hsa-miR-361-5p

microRNA set: response to vitamin B6 (GO:0034516)
